GO0030902 hindbrain development
Homo sapiens, miEAA, miRWalk GO mature

microRNAs (40):
- hsa-miR-200a-3p
- hsa-miR-744-5p
- hsa-miR-532-3p
- hsa-let-7e-5p
- hsa-miR-103a-3p
- hsa-miR-98-5p
- hsa-miR-335-5p
- hsa-miR-30b-5p
- hsa-miR-615-3p
- hsa-miR-324-3p
- hsa-miR-31-5p
- hsa-miR-10a-5p
- hsa-miR-21-5p
- hsa-miR-30d-5p
- hsa-miR-218-5p
- hsa-miR-375-3p
- hsa-miR-30a-5p
- hsa-miR-9-5p
- hsa-miR-1226-3p
- hsa-miR-26b-5p
- hsa-miR-331-3p
- hsa-miR-106b-5p
- hsa-miR-1-3p
- hsa-miR-222-3p
- hsa-miR-590-3p
- hsa-miR-148b-3p
- hsa-let-7b-5p
- hsa-miR-192-5p
- hsa-miR-30c-5p
- hsa-miR-214-3p
- hsa-miR-221-3p
- hsa-miR-193b-3p
- hsa-miR-16-5p
- hsa-miR-124-3p
- hsa-miR-155-5p
- hsa-miR-141-3p
- hsa-miR-34a-5p
- hsa-miR-215-5p
- hsa-miR-26a-5p
- hsa-miR-342-5p
